chondroitin sulfate degradation (metazoa)
Homo sapiens, Biocyc, Enrichment Map gene sets

Identifier: PWY-6573

Genes (3):
- HYAL1 (hyaluronidase 1)
- HYAL4 (hyaluronidase 4)
- SPAM1 (sperm adhesion molecule 1)
